PACRG (Homo sapiens): relations recorded in curated interaction databases

PACRG interacts with APP (BioGRID) [PMID 21832049]; CCDC40 (IntAct/BioGRID) [PMID 27173435]; CCT2 (BioGRID) [PMID 14532270]; CCT3 (BioGRID) [PMID 14532270]; CCT4 (BioGRID) [PMID 14532270]; CCT5 (BioGRID) [PMID 14532270]; CCT6A (BioGRID) [PMID 14532270]; CCT7 (BioGRID) [PMID 14532270]; CUL4B (BioGRID) [PMID 28225217]; DNAJA1 (BioGRID) [PMID 14532270]; FBXO7 (BioGRID) [PMID 27503909]; GPR37 (BioGRID) [PMID 14532270]; HNRNPL (BioGRID) [PMID 28611215]; HSP90AA1 (BioGRID) [PMID 14532270]; HSPA4 (BioGRID) [PMID 14532270]; KLHL36 (IntAct/BioGRID) [PMID 26186194, 28514442, 33961781]; MAD1L1 (IntAct/BioGRID) [PMID 30021884]; MEIG1 (IntAct/BioGRID) [PMID 32296183]; PRKN (BioGRID) [PMID 14532270]; RNF31 (BioGRID) [PMID 32019898]; STIP1 (BioGRID) [PMID 14532270]; STUB1 (BioGRID) [PMID 14532270]; TCP1 (BioGRID) [PMID 14532270]; TNF (BioGRID) [PMID 32019898]; TUBA1A (BioGRID) [PMID 14532270].
PACRG interacts with TUBB (BioGRID) [PMID 14532270]; VCP (BioGRID) [PMID 14532270].